Organism: Homo sapiens
Source: Enrichr library Virus-Host PPI P-HIPSTer 2020
Set type: human proteins that interact, or are predicted to interact, with a virus or viral protein
Resource: http://phipster.org/

Genes (15):
BAG3, BAZ2A, BRCA1, BRD8, COPB1, CREBBP, EP300, HSPA4, HSPA8, MSN, PPP2R1A, PPP2R1B, STAT1, SUMO2, UBC

Set: Merkel cell polyomavirus small T antigen
